COLORECTAL CANCER, SUSCEPTIBILITY TO, 10
Homo sapiens, DisGeNET, all sources

UMLS: C2675481
Class: Finding

Score 0.3 or more (1):
- POLD1 (DNA polymerase delta 1, catalytic subunit)

Score 0.1 to 0.3 (165):
APC, SHROOM2, ATF1, BMP4, BMP5, BRCA2, KLF5, MYRF, TMEM258, CCND2, CDH1, CDH3, CHD1, COL4A2, CYP17A1, DOCK3, LPAR1, EDN1, EPHA5, ETV6, FEN1, FGFR2, FKBP5, GATA3, GBA1LP,
GNAS, HLA-B, HLA-F, KCNH1, KRT8, LAMA5, LAMC1, LRP1, LSAMP, SMAD3, SMAD6, SMAD7, SMAD9, MMP2, MTX1, DRG1, NOS1, NOTCH4, GPR143, POU5F1B, RAD51B, RNF4, ATXN2, SLCO2A1, SLC22A3,
TBX3, HNF1B, TCF7L2, TRPC6, MZF1, TFEB, CUBN, SYMPK, FAM193A, RNGTT, HERC2, FADS2, GARRE1, SH2B3, ACTR1B, FRY, CLEC3A, POLD3, SCAF8, RALY, PCNX1, PLCH1, MYO16, MACF1, CHRDL2,
PNKD, LRIG1, ZBTB20, GREM1, OR1J2, BABAM1, LIMA1, TDP2, WWOX, RTEL1, ERAP1, L1TD1, TET2, TTC22, GPATCH1, PLEKHG6, ACOXL, CFAP44, MYNN, GNG12, EIF4ENIF1, ZMIZ1, PREX1, DIP2B, ELOVL5,
TMBIM1, NXN, HHIP, TNS3, CRTC3, BAALC, BICC1, KCNIP4, SBF2, CABLES2, TMTC1, USHBP1, DRC8, UTP23, ACTRT3, SPSB2, TUBA1C, TOX2, SLC22A16, RHPN2, TANC1, TENM3-AS1, BOC, BTBD9, SLC25A26,
POU2AF3, PIGU, PPP1R21, RIPOR3, VTI1A, CBLN2, NEK10, ZNF827, DENND5B, RETREG3, HSPA12A, ZMIZ1-AS1, MAMSTR, FAM182A, DCBLD1, POU2AF2, FMN1, ECT2L, SLC6A18, COLCA1, LINC00511, LINC01121, CASC8, CDKN2B-AS1, MZF1-AS1,
TMEM238L, BAALC-AS1, RTEL1-TNFRSF6B, PCAT1, LINC00446, OBI1-AS1, PITX1-AS1, TMEM220-AS1, CCAT2, CRTC3-AS1, LINC01475, LINC01500, CCND2-AS1, LRP1-AS, LINC01173
